Organism: Homo sapiens
Source: Harmonizome dataset HMDB Metabolites of Enzymes
Set type: metabolite
Association: protein-metabolite associations by manual literature curation
Measurement: association by literature curation

Genes (77):
ATP9A PITPNM1 PLA2G4D PLA2G3 PCTP PLB1 PITPNM2 PLA2G6 LYPLA2 PLA2G2C PLA2G1B PLD6 SGMS2 PLSCR2 LPCAT2 PITPNB PEMT PLA2G4F PLA2G4E PEBP4 LPCAT3 PLA2G12B PLTP SGMS1 ARFGAP1
PLA2G2F CLC PITPNA MOGAT2 PLSCR1 ATP8B3 ATP10A ATP10D ATP8B4 CHKA BDH1 CEPT1 ATP8B1 PLA2G5 PLA2G4C PLA2G15 PLA2G2A PLA2G10 PLSCR4 ATP8A1 ATP10B PLSCR3 ATP11B PLA2G2D PLA2G2E
LCAT ABCB4 SCGB1A1 PLD3 PTDSS1 PLA2G12A PLA2G4A PLD1 PLD2 PCYT1B PLA2G4B LRAT APOA5 LPCAT1 PLCD3 PITPNM3 ATP11A ATP8A2 PCYT1A CHPT1 PEBP1 PNPLA6 LYPLA1 ATP11C PLSCR5
ATP8B2 PLD4

Gene list: PC(16:1(9Z)/22:5(7Z,10Z,13Z,16Z,19Z))
Link: http://www.hmdb.ca/metabolites/HMDB08024
